Organism: Homo sapiens
Source: GenCC gene-disease validity submissions

Genes (2):
- COXFA4 (cytochrome c oxidase associated subunit FA4): strong (autosomal recessive, Ambry Genetics)
- SURF1 (SURF1 cytochrome c oxidase assembly factor): strong (autosomal recessive, PanelApp Australia) PMID:9837813 PMID:9843204; definitive (autosomal recessive, G2P)

Disease: mitochondrial complex IV deficiency, nuclear type 1
Identifier: MONDO:0700250
